# RLF (RLF zinc finger)

Organism: Homo sapiens
Source: ChEA3 tissue library, lung
Content: genes co-expressed with the factor in samples of this tissue

Co-expressed genes (300):
PUM1, ZNF800, GPBP1, KLHL28, DUSP2, CYTIP, PNRC1, CCSER2, CCNH, BTG1, PTGER4, DUSP10, RORA, GNA13, RSBN1, ATF2, PRDM1, TOPORS, PPP3CC, KMT2E, ARID5A, FBXO34, SMAP2, SYTL3, GABPB1,
MSL2, ZNF654, SP4, CEP85L, ZBTB11, TNFRSF1B, PLCL2, PIK3IP1, GFI1, AGTPBP1, RAPGEF6, WAPL, BLTP3B, SMCHD1, P2RY10, RASGRP1, ZNF292, RHOH, CDC14A, PDE4B, RGS1, ARAP2, CBLB, RAB8B, PRKCH,
TRAPPC10, CD96, CENPC, DEF6, C21orf91, TOMM20P2, SAMTOR, MORC3, ZNF644, MYNN, RASSF5, AC125232.1, GNG2, TANK, RASA2, WTAP, TMEM131L, ELL, CDC42SE2, PITPNC1, UBE2D3, NFKB1, SIAH2, CHD1, CXCR4,
TIFA, BMAL1, JAK1, DCAF1, TUT7, BTG3, LCP1, KLF6, HELZ, SLC71A1, DNAJB1, HNRNPLL, FYN, TSC22D3, RP11-61L23.2, HERPUD2, PELI1, ZC3HAV1, HBP1, PNPLA8, BCL2L11, ZBTB2, PIM1, STK17A, TAGAP,
GBP2, LRRC8C, ATF7IP, ADORA2A, BORCS5, ZNF394, SNAI3, KDM6A, HECA, CAMK4, LTN1, SAMSN1, CRTAM, TAP1, CRLF3, CCDC117, MYLIP, PIM2, PTPN4, EBLN2, STK4, ID2, PIK3R1, ELF1, FBXO42,
SIK3, PARP8, CD69, KDM5A, ZBTB1, PBX4, SH2D2A, CDC73, PTPN22, NFATC2, ZNF699, IL12RB2, ZNF184, ZNF410, IL2RG, PTPRC, SLC2A3, CREM, BBX, R3HCC1L, IL21R, CYLD, EVI2A, PIK3CD, FOXO1,
RP11-75L1.2, EOMES, IKZF1, NUP98, UBC, TERF2IP, INPP5D, USP37, TNFAIP3, NFKBIE, SLA, JAKMIP1, ICOS, ZBTB43, CLEC2B, SP3, CD53, CAPN7, LYST, PHF20, WDR47, DENND1C, DEDD2, FGFR1OP2, CYFIP2,
OTULIN, FOXN2, PRDX3P1, ARID4B, USPL1, FOXJ3, JMJD1C, ARK2N, AL513412.1, SP140, NFIL3, ZC3H12A, GPR171, THEMIS, RELB, TRAF1, ZNF267, NOD2, KCNA3, TNFSF8, RESF1, LATS1, NR3C1, PHIP, IRF1,
DDX24, PHF3, LPAR2, ATP11B, PNRC2, PRKCQ, EIF4EP2, RUNX3, PPP1R16B, ZFP36L2, S1PR4, CORO7, IL27RA, GTPBP1, TBC1D10A, TLE4, GGNBP2, STAT5A, MAP3K8, TRAT1, ARHGEF3, ITK, CDK17, SARAF, ZNF335,
WDR33, HSF2, ZBTB48, ZNF460, HNRNPC, TGIF2, GATA3, HLA-B, JMJD6, ARHGAP25, C2orf69, BIRC3, MGAT4A, ITGA4, HMCES, CREBRF, SUPV3L1, STAT4, CNTRL, TNIP2, SELPLG, SEC24B, KLHL11, NDEL1, SKAP1,
ADA, KDM4C, TRGC1, PYHIN1, ACAP1, NELL2, ZNF324, ADAM8, STIM2, ITPKB, CRKL, KBTBD2, ZNF136, TRBC1, C8orf44-SGK3, RP11-23J18.1, TRAF6, ZNF14, CRY1, TRGV7, AOAH, NSMCE3, DNAJB9, IL18RAP, FNBP1,
RP11-95M15.2, CXCR6, SLC7A5P1, CBLL1, ELMO2, PTPN7, PHF1, ADGRE5, RASAL3, IVNS1ABP, KLRC3, STK17B, ZNF143, GTF2B, FAS, PPP1R12A, EML4, PIM3, TRAV8-2, MCOLN2, TBX21, ZNF451, CGAS, HLA-C, RNF166
